Organism: Drosophila melanogaster
Source: FlyBase phenotype annotations (phenotypic class, or the anatomical structure affected)

Genes whose perturbation gives this phenotype (6):
- spdo (sanpodo): spdo<K433> PMID:10068642
- numb (numb): numb<1> PMID:10068642
- rho (rhomboid): rho<5> PMID:2110920
- insc (inscuteable): insc<P49> PMID:10068642
- ab (abrupt): ab<G5> PMID:7498790; ab<clu3> PMID:7498790; ab<clu-1> PMID:7498790; 2 more
- kn (knot): kn<col-1> PMID:10068642; kn<col-2> PMID:10068642; kn<col-3> PMID:10068642; 1 more

Phenotype: muscle cell of abdominal 7 dorsal acute muscle 3
Any muscle cell (FBbt:00005074) that is part of some abdominal 7 dorsal acute muscle 3 (FBbt:00058716).
Identifier: FBbt:00000912
Synonyms: A7 DA3 cell
Parent terms: is a muscle cell of A1-7 dorsal acute muscle 3; is a abdominal 7 dorsal acute muscle cell; part of abdominal 7 dorsal acute muscle 3
